Organism: Homo sapiens
Source: ENCORI (starBase), predicted sites supported by Argonaute CLIP-seq

Targets (1886):
AAR2, ABCB6, ABCB8, ABCC10, ABCE1, ABHD18, ABHD5, ABI1, ABI2, ABL2, ABLIM1, AC004687.2, AC007192.1, AC018809.3, AC025165.3, AC048338.1, AC048338.2, AC068946.2, AC069544.1, AC107871.1, AC131160.1, AC132217.2, ACBD3, ACBD5, ACER3,
ACTR10, ACVR1B, ACVR2A, ACVR2B, ADAM12, ADAM19, ADAM9, ADAMTS12, ADAMTS2, ADAMTS9, ADAP1, ADARB1, ADCY1, ADCY9, ADGRL1, ADIPOR2, ADNP2, ADPRS, ADSL, AEN, AFAP1, AFAP1L1, AFF4, AGAP1, AGFG1,
AGGF1, AGO1, AGPAT3, AGPAT5, AHNAK, AHR, AHSG, AICDA, AJUBA, AK2, AK4, AKAP13, AKAP5, AKT2, AKT3, AL022238.3, AL135905.2, AL391628.1, AL591806.2, ALG10, ALG10B, ALG11, ALG3, ALG6, ALS2,
AMER1, AMMECR1, AMMECR1L, AMOT, AMPD3, ANGEL2, ANK3, ANKFY1, ANKRD13B, ANKRD13C, ANKRD27, ANKRD49, ANKRD50, ANKRD52, ANP32E, ANXA2, ANXA5, AP000356.5, AP001931.2, AP1G1, AP3M2, APH1A, APP, AR, AREL1,
ARF3, ARF5, ARFGAP1, ARFGEF2, ARFRP1, ARHGAP1, ARHGAP20, ARHGAP31, ARHGAP32, ARHGAP5, ARHGEF17, ARID2, ARIH2, ARK2N, ARL4C, ARL5B, ARL6IP4, ARMC8, ARNT, ARPC2, ARPC4, ARPC5, ARPP19, ARPP21, ARRDC3,
ARRDC4, ARSB, ASAP1, ASAP2, ASH2L, ASPH, ASTE1, ASXL2, ATAD1, ATAD2B, ATAD3A, ATAD3B, ATF7, ATG13, ATG14, ATG16L1, ATG7, ATG9A, ATM, ATOSA, ATP11B, ATP13A3, ATP1B1, ATP2A2, ATP2B1,
ATP2B4, ATP5MC1, ATP6V0A2, ATP6V0E2, ATP6V1A, ATP7B, ATPAF1, ATXN1, ATXN1L, ATXN7L3, AZIN1, B3GALT6, B4GALT1, BACE1, BACH2, BAHD1, BAK1, BBC3, BCAT1, BCAT2, BCL11A, BCL2L11, BCL2L13, BCL2L2, BCL9L,
BDKRB2, BET1L, BICD1, BICD2, BICRA, BIRC2, BIRC5, BKGD, BLCAP, BLMH, BLOC1S4, BLTP3A, BMAL1, BMF, BMP1, BPNT2, BRD3, BRD4, BRINP1, BROX, BRWD1, BRWD3, BSDC1, BSG, BTBD10,
BTBD7, BTG2, C11orf87, C12orf76, C1orf198, C1orf52, C1QTNF6, C21orf91, C2orf68, C5orf15, C5orf24, C6orf89, CA2, CABLES1, CADM2, CALM3, CALML4, CALU, CAMK1D, CAMK2G, CAMSAP2, CAND1, CANX, CAPN7, CAPRIN1,
CAPRIN2, CASP3, CASP7, CASP8, CASZ1, CAV2, CAVIN1, CBFA2T3, CBL, CBX2, CBX3, CBX5, CBX6, CCDC117, CCDC138, CCDC186, CCDC6, CCDC88A, CCDC97, CCN1, CCNA2, CCND2, CCNE1, CCNF, CCNG2,
CCNJ, CCNT2, CCNYL1, CCSAP, CCSER1, CCSER2, CCT2, CD151, CD276, CD2AP, CD58, CD59, CD81, CD83, CD93, CD99L2, CDC23, CDC25A, CDC25B, CDC37L1, CDC42, CDC42BPA, CDC42SE1, CDC42SE2, CDC7,
CDCA4, CDCA5, CDCP1, CDK16, CDK5RAP1, CDK6, CDKN1A, CDKN1B, CDKN2A, CDS2, CELF1, CELF2, CELSR3, CEMIP, CENPB, CENPV, CENPX, CEP76, CEP85L, CEP97, CFL2, CGGBP1, CHIC2, CHKB, CHMP4B,
CHMP6, CHMP7, CHRNB2, CHST3, CHSY1, CHTF8, CHURC1, CIC, CLASP1, CLCN5, CLDN1, CLDN12, CLDN4, CLEC2D, CLK2, CLN6, CLPTM1L, CMPK1, CMTM3, CMTM4, CMYA5, CNIH1, CNNM3, CNOT1, CNOT6,
CNOT8, CNR1, CNTN1, CNTN2, COL11A1, COL13A1, COL15A1, COL19A1, COL1A1, COL1A2, COL21A1, COL2A1, COL3A1, COL4A1, COL4A2, COL4A5, COL5A1, COL5A2, COL5A3, COL6A1, COL6A2, COL6A3, COL7A1, COL8A1, COMMD2,
COMMD5, COPS5, COPS7B, COQ8A, CORO1C, COX7A2L, CPD, CPEB3, CPS1, CPSF7, CPXM2, CRCP, CREB5, CREBRF, CREG1, CRELD1, CRIM1, CRKL, CSGALNACT2, CSPG4, CSRNP2, CTC1, CTDSP2, CTDSPL, CTDSPL2,
CTNNBIP1, CTNND1, CTSD, CUTC, CUX1, CXCL10, CYB561A3, CYB561D1, CYBRD1, CYCS, CYFIP1, CYREN, DAAM1, DAB2, DAB2IP, DAG1, DAZAP2, DBT, DCAF12, DCLK1, DCP1A, DCP2, DCTN5, DCUN1D4, DCUN1D5,
DDI2, DDX21, DDX3X, DDX3Y, DDX5, DDX56, DDX6, DEDD, DEF8, DENND5B, DENND6A, DENR, DEPDC1B, DERPC, DFFA, DGKD, DHCR24, DHRS13, DHTKD1, DHX37, DIABLO, DICER1, DIO2, DIP2B, DIP2C,
DISP2, DIXDC1, DKK1, DLD, DLG1, DLG3, DMKN, DNAJB11, DNAJB12, DNAJC5, DNAJC8, DNM3, DNMT3A, DOK4, DOT1L, DPH2, DPP8, DPYSL2, DPYSL5, DR1, DSC2, DSG2, DSP, DTX2, DTX4,
DUS2, DUSP2, DUSP22, DUSP9, DVL3, DYM, DYNLT1, DYRK2, E2F1, E2F2, E2F7, EDARADD, EDEM1, EDEM3, EEIG1, EFEMP1, EFNA5, EFNB1, EFNB2, EFR3A, EFTUD2, EHD2, EHD3, EHMT1, EI24,
EIF1AD, EIF2AK2, EIF2S1, EIF2S2, EIF3J, EIF4EBP2, EIF4H, ELAVL1, ELF2, ELK1, ELK3, ELN, ELOA, ELOVL4, ELOVL5, ELP5, EMC10, EMP1, EMSY, ENAH, ENDOD1, ENPP2, ENTPD7, EPAS1, EPB41L2,
EPB41L4B, EPC1, EPHA2, EPHB3, EPHB4, EPN2, EPS15, EPSTI1, ERBIN, ERC1, ERCC2, ERCC6, ERLIN1, ERN1, ERP44, ERRFI1, ESYT2, ETNK2, EXTL2, EXTL3, EZH2, EZR, F11R, FAAP100, FADD,
FADS1, FADS2, FAF2, FAM107A, FAM135A, FAM13B, FAM167A, FAM168A, FAM168B, FAM177A1, FAM222B, FAM234A, FAM234B, FAM241A, FAM3C, FAM53B, FAM53C, FAM76B, FANCC, FANCD2, FAR1, FASN, FASTK, FBN1, FBRS,
FBXL20, FBXL7, FBXO28, FBXO34, FBXO41, FBXO42, FBXO45, FBXO7, FBXW2, FBXW7, FEM1A, FEM1B, FER, FERMT2, FEZ2, FGD4, FGFR2, FGFR3, FHL3, FKBP14, FKBP4, FLCN, FLOT2, FMNL3, FMR1,
FNDC3A, FNDC3B, FOSL1, FOXK1, FOXN3, FOXO3, FOXP1, FRAT2, FREM2, FRMD4B, FRMD6, FRS2, FSAF1, FSCN1, FSTL1, FYCO1, FYTTD1, FZD5, FZD6, GAB1, GABPB1, GABRB2, GALK1, GALNT10, GALNT2,
GALNT4, GAN, GAR1, GARRE1, GAS2L3, GAS7, GATA6, GATAD2B, GCNT2, GCSH, GDA, GDAP1, GDF15, GET1, GET1-SH3BGR, GET4, GFPT1, GGCT, GID8, GINS2, GJA1, GJB1, GLI2, GLRX5, GLS,
GLUD1, GLYR1, GMEB1, GMEB2, GMFB, GMPPB, GNAI1, GNAI2, GNAI3, GNB4, GNG12, GNG2, GNL2, GNL3L, GOLGA7, GOPC, GPATCH2, GPCPD1, GPI, GPR107, GPR37, GPSM2, GPX1, GPX7, GRAMD2B,
GRAMD4, GREB1, GRIP1, GRN, GRPEL2, GRSF1, GRWD1, GSK3B, GSKIP, GSR, GSTA4, GTF2E1, GTF3C1, GTF3C4, GTF3C5, GTPBP1, GTPBP2, GXYLT1, GXYLT2, H2AZ2, H2BC8, HAGHL, HAPSTR1, HAS2, HAS3,
HAT1, HBEGF, HBP1, HDAC10, HDAC4, HDAC7, HDGF, HDIP1, HELZ, HENMT1, HEXA, HIC2, HID1, HIF3A, HINT3, HLF, HMBOX1, HMG20A, HMGA2, HMGB1, HMGCR, HMGCS1, HMGCS2, HNF4A, HNRNPA2B1,
HNRNPDL, HNRNPF, HNRNPH3, HNRNPK, HNRNPUL2, HOOK3, HOXD9, HPCAL4, HPSE, HRH1, HRK, HS2ST1, HS3ST3B1, HSPG2, HTATIP2, HYCC2, ID1, ID3, IFFO2, IFI30, IFT122, IGF1, IGF2, IGF2BP1, IGFBP2,
IGFBP5, IL10RB, IL18R1, IL1RAP, IL24, IL32, ILF3, IMP3, IMPDH1, ING3, ING5, INO80D, INSIG1, IP6K1, IPO8, IPO9, IQCJ-SCHIP1, IQSEC2, IREB2, IRF2, IRF2BP2, ISG20L2, ISL1, ISLR, ITGA2,
ITGA5, ITGB1, ITM2A, ITPKB, ITPR3, ITPRIP, JADE1, JARID2, JAZF1, JMJD1C, JMY, JOSD1, JPT1, JRK, JUN, JUP, KBTBD2, KCNAB1, KCNIP2, KCNJ10, KCNV1, KCTD10, KCTD15, KCTD20, KCTD5,
KDELR2, KDM2A, KDM4B, KDM5A, KDM5B, KDM5C, KDM5D, KDM6B, KDM7A, KHNYN, KHSRP, KIAA0513, KIAA1191, KIAA1549, KIDINS220, KIF1A, KIF1B, KIF1C, KIF20A, KIF26B, KIF5A, KIF5B, KIFC2, KLF11, KLF13,
KLF2, KLF3, KLF4, KLHDC10, KLHDC3, KLHL18, KLHL24, KLHL28, KLHL42, KLHL8, KLHL9, KMT5A, KMT5B, KMT5C, KNOP1, KPNA1, KPNA4, KPNB1, KREMEN2, KRT80, KSR2, L1CAM, L3MBTL2, LAMA2, LAMC1,
LAMP1, LAMP2, LAMTOR1, LAMTOR3, LARP4B, LASP1, LATS1, LDAF1, LDLRAD3, LDLRAP1, LEPROT, LEPROTL1, LGALS8, LHFPL2, LIFR, LIMA1, LIMS1, LMBR1, LMBR1L, LMNB1, LNPEP, LOX, LOXL2, LPGAT1, LPIN2,
LPL, LPP, LRATD2, LRP6, LRRC58, LRRC59, LRRC7, LRRC8A, LRRFIP1, LSM11, LSM14B, LTBR, LUC7L, LUC7L3, LUZP1, LYPLA1, LYRM7, LYSMD1, MAB21L1, MACROH2A1, MAFB, MAFG, MAGEB1, MAK16, MAL,
MANEAL, MAP2, MAP3K9, MAP4K4, MAP6D1, MAPK1, MAPK10, MAPK11, MAPK12, MAPK1IP1L, MAPK8, MAPKBP1, MAPRE1, MAPRE2, MAPRE3, MARCHF3, MARCKSL1, MARK3, MARS1, MARVELD2, MAT2A, MATCAP1, MATCAP2, MAU2, MAVS,
MAZ, MBD3, MBTD1, MCCC2, MCL1, MCM10, MCMBP, MDM2, MEAK7, MED28, MED8, MEF2D, MEGF10, MEST, METAP2, METTL21A, MEX3B, MFAP2, MFAP3, MFN2, MFSD1, MGA, MGAT4A, MGAT4B, MGAT5,
MGLL, MGRN1, MIB1, MICAL3, MIDEAS, MIDN, MIEF2, MIER3, MKLN1, MKNK2, MKRN1, MLLT11, MLXIP, MMD, MMP15, MMP16, MMP2, MOB1A, MORF4L1, MORF4L2, MPEG1, MPHOSPH6, MPST, MPZL1, MPZL3,
MRE11, MRFAP1, MRPL27, MRPL32, MRPL37, MRPL50, MRPS25, MRTFA, MRTFB, MSANTD3-TMEFF1, MSANTD4, MSH6, MSL1, MSX1, MTARC1, MTCL2, MTFR1, MTG1, MTHFR, MTMR2, MTMR4, MTMR9, MTPN, MTR, MTSS2,
MTURN, MTX3, MUL1, MXD1, MXI1, MYADM, MYBL2, MYCN, MYL6, MYO5A, N4BP3, NAA40, NACC1, NADK2, NANP, NAP1L3, NAP1L5, NAPA, NAPB, NAV1, NAV2, NAV3, NBEA, NCKAP5, NCKAP5L,
NCOA3, NCOA4, NCS1, NDN, NDRG2, NDRG4, NDST1, NDUFS6, NECAP2, NECTIN2, NEDD9, NELFB, NEMP1, NENF, NEXMIF, NF2, NFAT5, NFATC2IP, NFATC3, NFIA, NFIB, NFIC, NFIX, NFKBID, NFKBIE,
NHLRC2, NHSL3, NIBAN2, NID1, NID2, NIN, NIPA1, NIPSNAP3A, NISCH, NKAPD1, NKIRAS2, NKRF, NKTR, NLGN2, NLRX1, NMI, NNMT, NOL4L, NOTCH2, NOVA1, NPC1, NPM3, NPTX1, NR2C2, NR2C2AP,
NR3C1, NRAS, NRBP1, NREP, NSD1, NSD2, NSL1, NTN1, NTRK2, NUAK1, NUBPL, NUCB1, NUCKS1, NUFIP2, NUP160, NUP188, NUP42, NXF1, NYNRIN, OAS2, OAS3, OBSL1, OLFM3, ONECUT2, OPA1,
OSBP, OSTC, OTUD1, OTUD3, OTUD4, OTULIN, P2RX5-TAX1BP3, P2RY1, P2RY4, P3H1, P3H2, P3H4, PAFAH1B1, PAGR1, PAK6, PALD1, PALLD, PALM2AKAP2, PALS1, PAN2, PAPOLG, PAQR3, PAQR4, PAQR9, PARG,
PATZ1, PBRM1, PCDHA1, PCDHA10, PCDHA11, PCDHA12, PCDHA13, PCDHA2, PCDHA3, PCDHA4, PCDHA5, PCDHA6, PCDHA7, PCDHA8, PCDHA9, PCDHAC1, PCDHAC2, PCDHGA1, PCDHGA10, PCDHGA11, PCDHGA12, PCDHGA2, PCDHGA3, PCDHGA4, PCDHGA5,
PCDHGA6, PCDHGA7, PCDHGA8, PCDHGA9, PCDHGB1, PCDHGB2, PCDHGB3, PCDHGB4, PCDHGB5, PCDHGB6, PCDHGB7, PCDHGC3, PCDHGC4, PCDHGC5, PCF11, PCGF3, PCGF5, PCOLCE, PCSK9, PDCL, PDGFA, PDGFB, PDGFRA, PDHX, PDIK1L,
PDK4, PDLIM7, PDPK1, PDPN, PDRG1, PDS5B, PDXK, PEDS1-UBE2V1, PER1, PER3, PEX19, PGAP1, PHACTR2, PHACTR4, PHF20L1, PHF21A, PHLDB2, PI15, PI4KA, PIAS2, PIAS4, PICALM, PIGG, PIGO, PIGS,
PIK3R1, PIK3R3, PIKFYVE, PIP5K1C, PITPNA, PLA2G3, PLAG1, PLAU, PLCD3, PLCG1, PLD3, PLEKHA1, PLEKHA3, PLEKHA5, PLEKHA8, PLEKHF2, PLEKHG3, PLEKHJ1, PLEKHM3, PLPPR2, PLSCR3, PLXNA1, PMP22, PNPLA8, POC1B-GALNT4,
POFUT1, POGLUT2, POLDIP2, POLDIP3, POLE3, POLI, POLR2D, POLR2G, POLR3D, POLR3H, POM121, POM121C, POT1, POU2F1, POU4F1, PPARD, PPIA, PPIB, PPIC, PPM1D, PPP1CB, PPP1CC, PPP1R13B, PPP1R14C, PPP1R15B,
PPP1R16B, PPP1R3B, PPP2CA, PPP2R1B, PPP2R5C, PPP3CA, PPP3R1, PPP6C, PPT1, PPTC7, PRDM1, PRDX6, PREPL, PREX1, PRICKLE2, PRKAB2, PRKAR1A, PRKCB, PRKCE, PRKCI, PRMT2, PRMT6, PROSER1, PRPF38A, PRPF40A,
PRR14L, PRRC1, PRRC2C, PSAT1, PSEN1, PSMD12, PSMD3, PSMD7, PSME4, PSMF1, PTAR1, PTBP3, PTEN, PTGFRN, PTGIS, PTP4A1, PTPA, PTPN1, PTPN21, PTPRD, PTPRH, PTPRJ, PTTG1IP, PTX3, PURA,
PURG, PXDC1, PXDN, PXYLP1, PYGB, QKI, R3HDM4, RAB11A, RAB11FIP1, RAB11FIP2, RAB12, RAB14, RAB27A, RAB30, RAB3GAP1, RAB40C, RAB5A, RAB6B, RABL6, RAD1, RAD21, RAD9A, RAET1L, RAI14, RALA,
RALGPS2, RAP2C, RAPGEF1, RAPGEFL1, RAPH1, RARG, RASA3, RASSF8, RBAK, RBFOX1, RBFOX2, RBFOX3, RBM12, RBM15B, RBM23, RBM26, RCOR1, RDX, REPS2, RERE, REST, REV1, REV3L, REXO4, RFLNB,
RFX7, RGMB, RGS1, RGS16, RHOT1, RIC1, RIC3, RICTOR, RIMKLB, RIMS1, RIOK3, RIT1, RLF, RMDN3, RMND5A, RNASEL, RND3, RNF112, RNF122, RNF138, RNF144A, RNF144B, RNF166, RNF169, RNF19A,
RNF217, RNF40, RNF43, RNPEPL1, RO60, ROR1, RORA, RPA1, RPL10, RPL13, RPL22, RPS15A, RPS24, RPS27A, RPS6KA3, RRAS2, RRM1, RTL10, RTL6, RTL8A, RTL8C, RTN3, RUBCN, RUSC1, RXRA,
RYBP, RYK, RYR2, S100A1, S100A14, S100A16, SACS, SAMD4A, SAMTOR, SARM1, SASH1, SAXO6, SBK1, SCAF11, SCAI, SCAMP5, SCAP, SCARB2, SCHIP1, SCML1, SCML2, SCYL2, SDE2, SEC11A, SEC23A,
SEC23IP, SEC24D, SEC31A, SELENOI, SEMA4C, SEMA6B, SENP5, SEPHS1, SEPTIN11, SEPTIN8, SERBP1, SERINC3, SERP1, SERPINB9, SERPINH1, SERTAD4, SESN1, SESTD1, SET, SETD2, SETD5, SETDB1, SF3A2, SFPQ, SFXN1,
SFXN3, SFXN5, SGK1, SGMS2, SGTA, SGTB, SH3BP2, SH3BP5L, SH3GL1, SH3GL3, SH3GLB1, SH3GLB2, SH3PXD2A, SH3PXD2B, SHPRH, SHROOM2, SHTN1, SIAH1, SIAH2, SIDT2, SIKE1, SIPA1L2, SIX5, SKI, SLC16A1,
SLC16A10, SLC16A14, SLC16A7, SLC19A1, SLC1A2, SLC1A5, SLC22A23, SLC25A13, SLC25A29, SLC25A36, SLC25A37, SLC25A45, SLC26A1, SLC26A11, SLC26A6, SLC27A4, SLC29A2, SLC2A14, SLC2A3, SLC30A3, SLC30A7, SLC31A1, SLC35B2, SLC35E1, SLC36A1,
SLC37A1, SLC38A7, SLC39A10, SLC39A13, SLC39A9, SLC44A1, SLC44A2, SLC4A7, SLC5A3, SLC66A2, SLC6A14, SLC6A6, SLC71A2, SLC7A2, SLC7A5, SLC7A6, SLFN5, SMAD2, SMARCC1, SMC1A, SMG7, SMPD4, SMS, SMURF1, SMURF2,
SNAP47, SNAP91, SNCA, SNIP1, SNRK, SNRNP200, SNRPD3, SNTB2, SNX11, SNX27, SNX4, SNX8, SOCS3, SOCS7, SOWAHC, SOX12, SOX5, SOX6, SOX7, SP1, SPARC, SPATA2, SPATA6L, SPATS2L, SPDEF,
SPDL1, SPECC1L, SPEN, SPIN1, SPIN4, SPINT1, SPNS1, SPON2, SPPL2B, SPPL3, SPRED1, SPRTN, SPRY1, SPRY4, SPRYD3, SPTAN1, SPTBN1, SPTLC2, SPTSSA, SPTY2D1, SRC, SREBF1, SREBF2, SRGAP2, SRPK2,
SRPRB, SRSF10, SRSF11, SRSF3, SS18L1, SSH2, SSR2, ST13, ST3GAL4, ST6GAL1, ST8SIA4, STAG2, STARD10, STARD3, STARD7, STAT3, STC2, STEAP3, STIM1, STK25, STK38, STK38L, STK4, STMN3, STMP1,
STRN3, STRN4, STX16, STX1A, STX1B, STX3, SUB1, SUDS3, SULT4A1, SUN1, SUN2, SUPT4H1, SUPT5H, SUSD6, SWAP70, SYNCRIP, SYNPO, SYPL2, SYT13, SYT7, TACC1, TADA2B, TAF11, TANC1, TARBP2,
TASOR, TAX1BP3, TBC1D10B, TBC1D12, TBC1D14, TBC1D24, TBCCD1, TBCEL, TBL2, TCAF1, TCF4, TDG, TEAD1, TEAD2, TENT5C, TET1, TET2, TET3, TFAM, TFAP2C, TGFBR3, TGIF2, THBS1, THBS2, THRA,
TIAM1, TICRR, TIMCC, TIMM13, TIMM17A, TIMM8B, TIMP2, TKT, TLCD3B, TLCD5, TM4SF18, TMC7, TMED9, TMEFF1, TMEM121B, TMEM127, TMEM132A, TMEM135, TMEM141, TMEM170B, TMEM178B, TMEM179B, TMEM25, TMEM250, TMEM256-PLSCR3,
TMEM63B, TMEM65, TMEM87A, TMEM94, TMF1, TMOD3, TMPRSS3, TMTC3, TMUB2, TMX3, TNFAIP1, TNFAIP3, TNFRSF10B, TNFRSF1A, TNFSF9, TNKS2, TNRC18, TNRC6A, TNRC6B, TOP1, TOR1AIP2, TOR2A, TP53BP1, TP53INP1, TPM1,
TPX2, TRA2B, TRAF1, TRAF3, TRAF4, TRAFD1, TRAK2, TRAM2, TRIAP1, TRIB2, TRIB3, TRIM14, TRIM16, TRIM25, TRIM37, TRIM44, TRIO, TRIP13, TRMT2B, TRPS1, TSC1, TSC22D3, TSFM, TSPAN14, TSPAN4,
TSPAN9, TTC14, TTC19, TTC33, TTC38, TTL, TTLL4, TTN, TTYH3, TUB, TUBA1A, TUBB2A, TUBB2B, TXN2, TXNRD1, TYRO3, TYSND1, UAP1L1, UBA3, UBA5, UBAC1, UBAC2, UBALD2, UBAP1, UBE2D4,
UBE2G1, UBE2H, UBE2J2, UBE2K, UBE2M, UBE2Q1, UBE2R2, UBE2V1, UBE2V2, UBE3C, UBN1, UBTD1, UBTD2, UBTF, UCK1, UHRF2, ULBP2, ULK1, UNC13A, UNC13B, UNK, UNKL, UQCC4, UQCR11, URM1,
USB1, USP28, USP31, USP34, USP37, USP42, USP6NL, USP9X, UTP14C, VAMP2, VANGL1, VASH1, VCL, VCPKMT, VEGFA, VGLL4, VPS13A, VPS13C, VPS16, VPS25, VPS37B, VPS37C, VTA1, WAC, WAPL,
WARS1, WASF1, WASF2, WASF3, WBP1L, WDFY1, WDFY3, WDR18, WDR26, WDR37, WDR41, WDR5, WDR7, WDR75, WDR82, WIZ, WNT10B, WNT5B, WNT7B, WSB2, WWP1, WWTR1, XBP1, XPC, XPO5,
XXYLT1, YBX3, YME1L1, YOD1, YPEL2, YRDC, YTHDF1, YWHAE, YY1, YY1AP1, ZBED10P, ZBTB10, ZBTB34, ZBTB37, ZBTB41, ZBTB43, ZBTB47, ZBTB5, ZBTB7A, ZBTB7B, ZC3H7B, ZC3HAV1L, ZCCHC14, ZCCHC17, ZCCHC24,
ZCCHC3, ZDHHC5, ZFHX4, ZFP36, ZFP36L1, ZFP91, ZFTRAF1, ZFX, ZFYVE26, ZHX1, ZHX3, ZIC5, ZKSCAN1, ZKSCAN3, ZMIZ1, ZMYM2, ZMYM3, ZNF134, ZNF189, ZNF197, ZNF200, ZNF207, ZNF28, ZNF280D, ZNF282,
ZNF320, ZNF346, ZNF362, ZNF365, ZNF398, ZNF460, ZNF468, ZNF469, ZNF507, ZNF512B, ZNF516, ZNF518B, ZNF532, ZNF548, ZNF592, ZNF609, ZNF618, ZNF639, ZNF644, ZNF652, ZNF664, ZNF697, ZNF701, ZNF714, ZNF717,
ZNF761, ZNF771, ZNF776, ZNF783, ZNF787, ZNF791, ZNF800, ZNF81, ZRANB1, ZSCAN25, ZYG11B

microRNA: hsa-miR-29b-3p
